Organism: Rattus norvegicus
Source: miEAA, miRWalk Organs mature

microRNAs (1):
rno-miR-338-3p

microRNA set: Axons
